regulation of nuclear-transcribed mRNA catabolic process, deadenylation-dependent decay
Arabidopsis thaliana, Gene Ontology annotations

Any process that modulates the frequency, rate or extent of nuclear-transcribed mRNA catabolic process, deadenylation-dependent decay.

Identifier: GO:1900151
Synonyms: regulation of deadenylation-dependent mRNA decay; regulation of mRNA breakdown, deadenylation-dependent decay; regulation of mRNA catabolic process, deadenylation-dependent; regulation of mRNA catabolic process, deadenylylation-dependent; regulation of mRNA catabolism, deadenylation-dependent; regulation of mRNA catabolism, deadenylylation-dependent
Parent terms: is a regulation of mRNA stability
Regulates: regulates nuclear-transcribed mRNA catabolic process, deadenylation-dependent decay
Aspect: biological process
Evidence codes: IDA direct assay

Genes annotated directly (1):
- PAB2 (poly(A) binding protein 2): involved in, IDA PMID:10849337
